Relations of Homo sapiens ZDHHC2 in MSigDB transcription factor motif sets, through Pathway Commons

ZDHHC2 has its expression controlled by GATA1; GTF3A; HLF; LEF1; TCF3.